microRNA set: negative regulation of type B pancreatic cell apoptotic process (GO:2000675)
Species: Mus musculus
Database: miEAA, GO Annotations indirect mature

microRNAs (23):
mmu-miR-101a-3p, mmu-miR-124-3p, mmu-miR-128-3p, mmu-miR-155-5p, mmu-miR-15a-5p, mmu-miR-17-5p, mmu-miR-1960, mmu-miR-19b-3p, mmu-miR-210-3p, mmu-miR-24-3p, mmu-miR-30b-5p, mmu-miR-329-3p, mmu-miR-344d-3p, mmu-miR-344e-3p, mmu-miR-34b-5p, mmu-miR-362-3p, mmu-miR-362-5p, mmu-miR-410-3p, mmu-miR-466f-3p, mmu-miR-466i-3p, mmu-miR-466m-3p, mmu-miR-466o-3p, mmu-miR-703
